MLX (MAX dimerization protein MLX)
Homo sapiens, ChIP-Atlas target genes

Method: ChIP-seq peaks within 1 kb of the transcription start site, averaged over public experiments; at most 1,000 genes are listed

Genes ranked by mean peak score (1000):
ARRDC4 TXNIP KLF11 PGK1 KLF10 RCCD1 COQ8A PRRC2C MTRNR2L2 BAIAP2 SLC60A2 NPAS4 STK4 WDR74 SLC25A10 PKLR HSF4 PDHB MTRNR2L8 DIAPH1 AKAP10 FGL1 ANGPTL8 IQSEC3 XKR7
GCKR SLC25A13 DNAJB4 ZNF84 SLC25A36 G0S2 ZFP30 ZNF292 NISCH TMEM97 PCYT2 USP28 PPP1R3B SIRT4 TIGD1 EIF4E2 TMEM38A SMIM7 GBE1 TFB1M RORC OSGEP APEX1 IL1RN WASHC2C
MRPL3 MRPS15 MC1R CAPN7 ASPH NCOA2 GDI2 HTR5A GRB7 ZNF114 GAPDH G6PC3 BHLHE40 TANK SLC45A4 TMEM192 MRM3 GLOD4 SERPINE1 ZNF778 NR1D1 IRF9 NEURL2 CTSA EIF4A3
APOB RNF125 AVPI1 ATF7-NPFF ATF7 TMEM116 ERP29 UTP18 MBTD1 CDK4 THBS4 MTX3 L1CAM MLST8 ARSB LONP1 CATSPERD GNB2 KAT5 NGEF PGRMC2 CELSR3 PGP ZBTB38 GLRA1
AGMAT VMP1 PTRH2 EEF2K PANK1 POLDIP3 CIAO3 SIL1 UQCC4 PIKFYVE LAMP1 PPP1R3C RNF220 EPHX1 PSMD9 HPD ARFGEF2 UBAP2L LTAP1 WASHC2A CCDC107 STX4 LEAP2 TATDN1 NDUFB9
NRL PXN HMGCL RAB37 RANBP3 P4HA1 SEC14L4 SNX8 NAT8 AGT SMIM12 HIPK1 UBE2Q1 TEX10 EIF5A2 DVL2 ALG1 VPS33A ATP6V1H PLD6 HES1 SCD NDUFAF5 ESF1 TIMM10B
GET4 ARFIP2 C12orf57 GNG4 MIA2 DCAF11 SNRPA MTHFD1L HERPUD1 ACTMAP NTSR2 ZNF326 HSPBAP1 FBXO17 PRMT5 ZZZ3 ALDOC H1-4 CX3CL1 INKA2 DDX20 THNSL1 CPLX2 KCNAB2 MARCHF8
CAMK2D C6orf136 APOC1 SLC9B1 C2 NPPB H4C3 USP17L5 USP17L30 USP17L29 USP17L28 USP17L27 USP17L26 USP17L25 USP17L24 MRPL40 HIRA SLC28A1 VGF SUPV3L1 CLN3 RIMOC1 NPM1 JRKL CCDC82
U2SURP RBBP6 PLS1 CHGB INHBE ASB13 RGPD2 RGPD1 TRIB1 PMVK SOS1 RRP1B HSF2BP POLR3E UBE2B G6PC1 CDKL3 IFT38 LHFPL5 IPO4 TMEM181 RAD50 TTI2 SLC4A2 DUSP3
CDIP1 ILF3 NME1-NME2 NME1 BPTF TBC1D30 GNS PLD3 C19orf47 SKIC3 ARSK HNF1A FBXL4 POLR2J3 LRRC37A3 EPB41L4B BAX ABCC6 MRPL45 LOC110384692 C4B_2 C4B C4A BLOC1S6 IL34
PUM2 BARHL1 AGTRAP ZCCHC4 POP7 HPF1 BATF2 RPS6KA4 RAD9A RNMT PPM1H MIMS1 FASTKD1 ATIC CD320 KATNA1 NUP188 DOLK PRPF6 STX16 MXI1 TOMM20 SLC36A1 PTPRS GSK3A
MXRA7 LIN54 PET117 KAT14 ANKDD1B COMT KIAA0513 CYB5A PCGF2 OSER1 HAL GFPT1 PTP4A2 BCAS3 SLC7A6OS PRMT7 FITM2 SEC14L1 FBXO33 MTHFR GGA2 CXXC5 CLCN6 SH3D19 TCFL5
TSNAX LTBR COX20 KDM3A IL15RA RNASEH1 SRRM1 C3 SMIM29 OGDHL DHDDS COMMD4 ZNF670 RIOX1 DYNLT4 BTBD19 AIFM2 F7 IST1 PHF3 HPCA ACY1 ACAD9 PDPR NHLRC1
SLC26A1 CA5A USPL1 HMGB1 CHSY1 TNPO2 SPRYD4 FDX2 UBA52 MFSD1 GTF3C3 GLT8D1 GTF3C2 SLC39A3 RPF2 TENT4A SULT1A4 SULT1A3 DBI C2orf76 KANSL3 HEXA HEMK2 LEMD3 APOA2
UBXN10 RPS15 PLA2G2C DDX1 TBL1X RABGGTA NIPSNAP1 HMGN3 DAGLB UGT2B10 TAPBPL SNAP25 MFF SCAND1 WDR43 STAT3 USP54 CLK1 IBA57 FUT5 ADSS1 TPD52L2 BLCAP SLC30A1 UBE2D3
SCARA3 RNF43 CISD2 AP1AR PIK3R3 IGF2R EFEMP2 TRMT44 SSUH2 DYRK1A ACOX3 TCIRG1 ZNF367 NUP153 HAAO ZBTB40 RC3H2 SF3B1 FNIP1 HPCAL1 EIF2B3 TRIM74 OSGIN1 H1-2 CST5
RBX1 DCP1A RPL5 RFESD RANBP2 LAMTOR1 CENPA PSME3 NFX1 LZTR1 ZNF425 ZNF398 FAABTP KLHL12 KHDRBS1 SUB1 TRAPPC2L NOL7 GALNS RPN1 SULT2A1 HAPSTR1 SGTA NR0B2 LYPLA1
ZFAND1 RMND1 PFKFB3 DCPH1 TBC1D13 SLC37A4 SIRT1 FNDC3A USP9X TNFRSF6B TCEAL4 SOX12 SCGN HES6 PMS2 ETV4 AIMP2 LDAH HPS5 GTF2H1 VTA1 NMBR NAGK DPY19L4 SNX17
PIP4P1 EIF2B4 AAR2 HNRNPF HEATR5A ELOVL6 PWP1 LAP3 PCK1 MOB4 TBC1D15 DDAH2 PUS10 PEX13 VPS11 SUCLG2 RTL10 NDUFS3 KBTBD4 GNB1L TTC39C ARL6IP1 TIPIN STX18 SLC25A26
RHBDD1 PDE12 IRS1 NUTM1 NOP10 CBFA2T2 MRPL44 HNMT TMEM101 THRAP3 PCNA GEMIN2 STMN3 YARS1 TJP2 S100PBP MRPL58 MRPL27 EME1 THAP5 GREB1 DNAJB9 XRN2 UBXN6 EPOP
NEU1 SNRPB PNPO PPCDC OPA3 CYB5R4 CRY2 WDR62 TLE5 THAP8 SERPINA11 HSP90B1 HMGN4 ADGRG3 UNC80 SRFBP1 WTAP TAF1C SOD2 MAPK8IP2 C19orf53 TMEM186 RPL10A PMM2 FABP1
CCNL1 STAT1 MCOLN1 BIRC6 MRPL53 LNPK UQCC6 IPO13 TMEM98 CWC25 TRMO TRIP4 VPS26A TUB NUF2 PSMA6 PPARGC1A KDM8 DUSP28 ANKMY1 MTRF1L LARP1 RAB17 NDUFS7 F2
EPHA10 ZNF286A MX1 MDP1 LAMTOR4 GDAP1L1 SLC35A5 SETDB1 SCAF11 NEK2 DNMT3A ATG3 SF3B6 FAM228B CUTA THUMPD3 NAMPT RAD23A SRP54 GABARAPL1 UTP3 COIL TRIAP1 SPATA2 MIEN1
DRG2 ATP7A SEC23A RMND5A SUMF1 ABCA3 WDR36 SLMAP FAM227B DTWD1 GAGE2C GAGE2B GAGE2A DSN1 DDX18 AXIN2 NUP107 SYNRG SLC25A6 RBMS1 DENR CD164 TRIM50 PRPF40B NFKBIA
AARS2 ANKS4B SMG8 POLR1H MRPS18C HELQ SRSF3 KDM1A ANAPC11 ALYREF SSNA1 SNF8 ANAPC2 TMA16 SVOP SNRPC COASY NUS1 NET1 DPH1 SEMA4G ABCB6 USP30 SPG21 SLC33A1
RFC1 JAML CD68 CCN2 LRRC59 CAMLG MTIF2 GMFB DNPH1 B3GAT3 TOMM34 NID1 FAF1 EAPP CCDC59 NCOA5 CLTC CBY3 NRAS MBNL2 LOC100289561 GRM1 FUS COMMD1 CCT4
ZNF417 SURF6 SOAT2 SDR39U1 POLR3B PELI1 MTF2 MAT2A CSTF1 AURKA SCFD1 OSBPL6 EIF4B CLK2 TINF2 CFB RNF130 NPAT CUL9 ATM TXNDC9 TEFM TATDN3 SLC51B PRDX1
PHF1 NSL1 EIF5B TAMM41 SSTR5 MTHFD1 ZNF460 RETSAT HDAC2 DGKD ZBTB45 UVRAG SNRPE SMC3 PTGDR2 KNG1 EIF3A CLCN7 UCKL1 TPRA1 RPL27 MCM2 LAMTOR5 GEMIN7 CYCS
CMTR2 CISD1 RAB5IF MNAT1 MARCHF4 AKR1A1 PICALM PAXBP1 METTL21A EMC2 ZNF232 SCRT1 NFE2L2 HNRNPD GMPPA FANCL CYBA YTHDF1 TSSC4 DUS3L SLC12A5 RBM12 PAFAH2 CPNE1 AP3S2
PPP4R3B PALB2 OXSM NGLY1 MRPL48 DCTN5 CRLS1 SULT1A1 GPX1 AFF4 TRAPPC6A TIMM13 MRPL38 MRPL10 LRRC46 BLOC1S3 ZNF706 SPPL3 SAYSD1 EFNA1 COMMD8 AKAP9 ZCCHC3 XKR9 SYNCRIP
LACTB2 FTCDNL1 CHCHD10 SLC25A47 PRKCSH POGK EEIG1 ODAD3 TMEM242 SCAP H4C15 H4C14 GTF2H3 EIF2B1 AKAP1 USP36 RIN1 UBFD1 TRMT61B RPL22 PC NUP214 GTF2H2C_2 EARS2 CNPY3
ALKBH2 SAE1 PSMD3 CDK5RAP1 AHSG TAOK2 NUP133 KLHL20 ITPK1 DPP9 AATF PLEKHM3 TRMT2A RANBP1 NEU4 GTF2H2C ATP6V1G1 ABCF1 RRN3 H4C11 CFAP20 UBR5 TIAL1 NOL8 NOB1
H4C2 CENPP PDGFB OXA1L MED23 TMEM184A THAP7 NCOA3 LCK FAM177A1 ENKUR COX16 UGT2A3 SLC30A6 SERPINA10 NABP1 TOR1A TOP1MT HES3 DUS2 DHRS4 DDX28 ANKRD12 ZNF461 TOR3A
ZNF263 TRIT1 SLC29A1 RSPRY1 PSME3IP1 GPR35 RWDD1 RNF213 MYADM GFM1 ZFYVE27 PCOTH MIPEP SCAMP3 NAT10 CD2BP2 ZNFX1 RCC1 RAB5A EFHB DHX8 XYLB SST PTCD3 POLR1A
PEX3 GRHPR ADAT2 RCL1 ZBTB37 VNN3P USP14 SEC62 NECAP2 WDR81 TMEM14B TCERG1 NPM2 COPS7A TK1 GORASP2 TSLIG1 RBBP4 HSPA9 GTF2H2 VPS37C GABARAP UGT2B7 TBL3 SMAD5
HBQ1 FOXN2 EPRS1 ANKRD36 TTPAL TRIM37 STK40 PDE1C IDH3B CALD1 ATP5MC2 APOM AHCY ABCC2 MTCH2 LIG3 GNE FBXW11 TSR3 PUS1 GNPTG CNPPD1 VPS26C SLC7A6 RBM18
MRRF ITFG2 HS3ST2 GALK2 COPS2 TP53I3 TAF3 FZD5 FAM162A MIX23 ZNF337 SRSF7 RSPH3 PLXNB1 MITD1 MGST2 ZNRD2 PDIA5 LOC112694756 IQGAP2 CRK HMGA1 H4C12 PNPLA8 MST1
GCNT2 FAN1 FAM8A1 CKLF-CMTM1 CKLF ACTR3 SLC39A10 IARS1 EXOC6B EFTUD2 DNAAF19 SF3A3 GOT2 FOSL2 FAM120B EVI5 DIABLO SERPINF1 GOSR2 ANP32E WDR93 THUMPD2 SLC37A3 RBM28 PEX11A
MAPK1 HEXIM1 TSLIG3A ZNG1A VARS2 TRPM7 C6orf89 PRKAR1B HMGCR EIF2B5 CRTC1 SRARP SCFD2 MTAP MAPK6 H4C8 ESYT3 ZNF184 TBCEL-TECTA TBCEL RRAGB LONP2 DNAJC22 ABCC11 WSB1
RPS6 REPIN1 PBRM1 NMRAL1 HMOX2 GNL3 CCDC88A SPOP SLC25A45 RAP1GAP HOGA1 CCDC83 TMEM14C STK25 PRORP PPP2R3C ASNSD1 ASDURF TTC6 TNFRSF10D TMEM208 SNX5 PACSIN2 MMP24 MGME1
